# AGCUGUG

Organism: Gallus gallus
Source: miEAA, miRBase Seed family mature

microRNAs (2):
gga-miR-6578-5p, gga-miR-1658-3p
